Structure: MB-alpha neuron of the dopaminergic PPL1 cluster
Species: Drosophila melanogaster
Database: Alliance of Genome Resources curated wild-type expression
Description: PPL1 cluster dopaminergic neuron with axonal projections to the tip of the mushroom body alpha lobe (segment 3) (Mao and Davis, 2009; Aso et al., 2014) in both hemispheres (Li et al., 2020). Most of its dendritic arborizations are found in the superior medial and lateral protocerebrum, with a smaller amount in the superior intermediate protocerebrum and lateral horn (Aso et al., 2014). There is one neuron of this type in each hemisphere (Aso et al., 2014; Li et al., 2020) and it develops from the first intermediate neuronal progenitor the CP3 (DL2) neuroblast to be born during larval development (Wang et al., 2014; Ren et al., 2016).
Identifier: FBbt:00110320
Synonyms: PPL1-06; PPL1-alpha3; PPL106
Parent terms: is a secondary neuron; is a mushroom body PPL1 neuron; is a adult DL2 lineage neuron

Genes expressed here (1):
- ple (pale): (adult stage, in situ reporter) PMID:23022067; (adult stage, in situ reporter) PMID:27441388; 3 more
